# Eosinophilia

Organism: Homo sapiens
Source: Comparative Toxicogenomics Database

Therapeutic target genes (2):
- GATA3 (GATA binding protein 3): PMID 27315767
- RAG2 (recombination activating 2): PMID 27315767

Marker or mechanism genes (5):
- SHARPIN (SHANK associated RH domain interactor): PMID 19650867
- TLR4 (toll like receptor 4): PMID 26882889
- IL5 (interleukin 5): PMID 11006010, 1988543
- MYD88 (MYD88 innate immune signal transduction adaptor): PMID 26882889
- TLR2 (toll like receptor 2): PMID 26882889

Identifier: MESH:D004802
